GO term: sperm DNA condensation
Species: Gallus gallus
Database: Gene Ontology annotations
Description: The progressive compaction of the spermatid chromatin so that it reaches a level of condensation that is not compatible with nuclear activities such as transcription or DNA replication.
Identifier: GO:0035092
Synonyms: sperm chromatin condensation
Parent terms: is a chromatin organization; part of spermatid nucleus differentiation
Aspect: biological process
Evidence codes: IEA electronic annotation; ISS sequence or structural similarity

Genes annotated directly (4):
- RNF8 (ring finger protein 8): involved in, IEA
- PIWIL1 (piwi like RNA-mediated gene silencing 1): involved in, ISS; IEA
- CHD5 (chromodomain helicase DNA binding protein 5): involved in, IEA
- P15340: involved in, IEA
